reck
Homo sapiens, Harmonizome dataset GeneRIF Biological Term Annotations

reversion-inducing-cysteine-rich protein with kazal motifs. The protein encoded by this gene is a cysteine-rich, extracellular protein with protease inhibitor-like domains whose expression is suppressed strongly in many tumors and cells transformed by various kinds of oncogenes. In normal cells, this membrane-anchored glycoprotein may serve as a negative regulator for matrix metalloproteinase-9, a key enzyme involved in tumor invasion and metastasis. [provided by RefSeq, Jul 2008] (NCBI Entrez Gene Database, 8434)

Set type: biological term
Association: gene-biological term associations from literature-supported statements describing functions of genes
Measurement: association by literature curation

Genes (41):
MMP9, MMP14, HDAC1, AGER, MIR96, MIR25, ANPEP, MMP7, VEGFC, SP1, ITGB1, MTA1, NEWENTRY, MTSS1, MMP2, STAT3, MIR27A, NOTCH1, CDKN1B, ERBB2, TIMP3, MIR221, RECK, BSG, IL18,
MIR21, DNMT3B, TIMP1, TIMP2, SMAD4, PTEN, MIR182, MIR222, GIPC1, FOXF2, FASLG, SKP2, CDKN1A, MIR92B, MIR200C, REG3A
